Organism: Mus musculus
Source: miEAA, GO Annotations indirect mature

microRNAs (40):
- mmu-miR-466i-5p
- mmu-miR-34a-5p
- mmu-miR-467f
- mmu-miR-467g
- mmu-miR-3086-3p
- mmu-miR-122-5p
- mmu-miR-466p-5p
- mmu-miR-669f-3p
- mmu-miR-466d-3p
- mmu-miR-881-3p
- mmu-miR-466c-3p
- mmu-miR-362-3p
- mmu-miR-181a-5p
- mmu-miR-297b-3p
- mmu-miR-301b-3p
- mmu-miR-466a-3p
- mmu-miR-26a-5p
- mmu-miR-466n-3p
- mmu-miR-33-5p
- mmu-miR-376c-3p
- mmu-miR-124-5p
- mmu-miR-1198-5p
- mmu-miR-466e-3p
- mmu-miR-466e-5p
- mmu-miR-329-3p
- mmu-miR-1929-5p
- mmu-miR-466l-5p
- mmu-miR-1187
- mmu-miR-466d-5p
- mmu-miR-466b-3p
- mmu-miR-1958
- mmu-miR-466a-5p
- mmu-miR-466i-3p
- mmu-miR-669m-3p
- mmu-miR-34a-3p
- mmu-miR-466p-3p
- mmu-miR-741-3p
- mmu-miR-466k
- mmu-miR-362-5p
- mmu-miR-511-3p

microRNA set: negative regulation of glial cell apoptotic process (GO:0034351)
